Organism: Homo sapiens
Source: miEAA, Published cell specific mature

microRNAs (2):
hsa-miR-6513-5p hsa-miR-6817-3p

microRNA set: Keratinocyte
